cilium
Sus scrofa, Gene Ontology annotations

A specialized eukaryotic organelle that consists of a filiform extrusion of the cell surface and of some cytoplasmic parts. Each cilium is largely bounded by an extrusion of the cytoplasmic (plasma) membrane, and contains a regular longitudinal array of microtubules, anchored to a basal body.

Identifier: GO:0005929
Synonyms: eukaryotic flagellum; microtubule-based flagellum
Parent terms: is a membrane-bounded organelle; is a plasma membrane bounded cell projection
Child terms with annotated genes: ciliary pocket (1); motile cilium (223); BBSome (8); ciliary rootlet (7); ciliary transition zone (61); ciliary basal body (170); ciliary membrane (58); ciliary plasm (168); ciliary transition fiber (8); ciliary tip (24); ciliary inversin compartment (2); ciliary base (32); non-motile cilium (128); centriolar subdistal appendage (6)
Aspect: cellular component
Further genes annotated only to more specific terms: 416
Evidence codes: IBA biological aspect of ancestor; IDA direct assay; IEA electronic annotation; ISS sequence or structural similarity

Genes annotated directly (11):
- CFAP45 (cilia and flagella associated protein 45): located in, ISS; IEA
- ELMOD3 (ELMO domain containing 3): is active in, IBA; IEA
- RAB8A (RAB8A, member RAS oncogene family): colocalizes with, IEA | located in, IEA
- PTTG1 (PTTG1 regulator of sister chromatid separation, securin): is active in, IEA
- NPFFR1 (neuropeptide FF receptor 1): is active in, IEA | located in, IEA
- DRC1 (dynein regulatory complex subunit 1): is active in, IEA
- ARL3 (ADP ribosylation factor like GTPase 3): located in, ISS; IEA
- NPR2 (natriuretic peptide receptor 2): is active in, IEA
- TRPV4 (transient receptor potential cation channel subfamily V member 4): located in, IDA (part of chondrocyte) PMID:19790068
- SUFU (SUFU negative regulator of hedgehog signaling): located in, IEA | part of, IEA
- UMOD (uromodulin): is active in, IEA | located in, IEA

Genes annotated directly: located in, IEA (179):
A0A8D1PQ53 A0A8W4F7M6 A0A8W4FHF6 ACE2 ADCY10 ADCY3 ADCY5 AKAP4 ANKMY2 ANKS6 ANO3 ANXA1 ARL2BP ARL6 ARRB1 ATP2B2 AURKA B9D1 B9D2 BBS1 BBS5 BBS9 C6H1orf87 CALCR CBL
CCDC181 CCSAP CDK20 CEP19 CEP41 CETN2 CETN4 CFAP126 CFAP144 CFAP157 CFAP20 CFAP221 CFAP263 CFAP36 CFAP53 CFAP57 CFAP77 CIMIP1 CIMIP2A CIMIP2B CIMIP2C CKAP2 CLXN DCDC2 DNAAF1
DNAAF11 DNAH7 DNAI1 DNAI2 DNALI1 DRC4 DRD1 DRD5 DYNC2I1 DYNC2I2 DYNC2LI1 DYNLT2B DZANK1 EFCAB7 EML5 ENKD1 ENKUR EVC EVC2 FHDC1 FLCN GALR2 GALR3 GLI2 GLI3
GPR19 GPR83 GPR88 GRIN2B GUCA1B HOATZ HTR7 HYDIN HYLS1 I3LQX1 IFT122 IFT172 IFT20 IFT22 IFT46 IFT54 IFT56 IFT81 INPP5E KATNIP KIF12 KIF19 KIF27 KIF3A KIF3B
KIF7 LCA5 LDHC LOC100155138 LOC100513119 LOC110258060 LOC110259833 MACIR MAP4 MCHR1 MICALL1 MKS1 MNS1 MOK NAXE NME7 NPHP1 NPHP3 NRCAM OCRL ODAD3 ODF2L P2RY1 PACRG PCARE
PDCL PDGFRA PKD1 PKHD1 PKM RAB11A RAB15 RAB34 RILPL1 RILPL2 ROPN1L RP1 RPGR RPGRIP1 RPGRIP1L RRP7A SEL1L2 SEPTIN7 SEPTIN9 SNTN SPA17 SPAG8 SPEF2 SSTR3 STOML3
TBC1D30 TBC1D32 TEDC1 TEDC2 TEKT1 TEKT2 TEKT3 TEKT4 TEKT5 TEKTL1 TMEM216 TMEM218 TMEM237 TMEM80 TOGARAM1 TTC21A TTLL3 TTLL6 TTLL8 TUBB TUBB1 TUBB3 TUBB4A TUBD1 TUBG2
UBXN10 USP9X VHL WDR11

Genes annotated directly: is active in, IBA | located in, IEA (24):
ALPK1, CCDC40, CCDC66, CEP104, CILK1, IFT25, IFT27, IFT38, IFT43, IFT52, IFT57, IFT74, IFT80, INVS, MAK, NEK8, NPY2R, SMO, TMEM138, TUB, TULP3, TXNDC15, WDR19, WHRN

Genes annotated directly: is active in, IBA (17):
- DRC3 (dynein regulatory complex subunit 3)
- TULP2 (TUB like protein 2)
- INTU (inturned planar cell polarity protein)
- CATSPERB (cation channel sperm associated auxiliary subunit beta)
- TOGARAM2 (TOG array regulator of axonemal microtubules 2)
- TRPV3 (transient receptor potential cation channel subfamily V member 3)
- MPHOSPH8 (M-phase phosphoprotein 8)
- ELMOD1 (ELMO domain containing 1)
- RP2 (RP2 activator of ARL3 GTPase)
- IQCB1 (IQ motif containing B1)
- PROM1 (prominin 1)
- DLEC1 (DLEC1 cilia and flagella associated protein)
- KIF17 (kinesin family member 17)
- RSPH3 (radial spoke head 3)
- PROM2 (prominin 2)
- NME5 (NME/NM23 family member 5)
- TULP1 (TUB like protein 1)
